# CD8 T cells, Thymus

Organism: Homo sapiens
Source: singleCellBase
Tissue: Thymus

Markers, PMID 32079746 (20):
CHI3L2, ABLIM1, RP11-291B21.2, STK17A, S100B, CCR7, IL7R, CD7, CD8B, CD8A, PIK3IP1, CLEC2D, GZMM, LRRN3, PECAM1, PDE3B, SNHG32, ACTN1, CYTIP, STAG3

Markers, PMID 32079746 (20):
PTPN7, SH3BGRL3, CD8A, XCL1, TOX, AQP3, SH2D1A, ELOVL5, CD28, TRAC, CD27, PRKCH, IKZF1, GNG4, NUCB2, LEF1, LIMD2, LCP2, CD2, CAPZA1

Markers, PMID 32079746 (20):
HCST, RTKN2, ZNF683, MME, TRG-AS1, TRGC2, DCXR, RGS2, SMIM24, ID3, CD7, PPP2R5C, ELF1, ACTN1, CPNE7, CTSW, TRGC1, SMC4, CLEC2D, IKZF2

Markers, PMID 32079746 (20):
- ANXA1 (annexin A1)
- CCL4 (C-C motif chemokine ligand 4)
- CCL5 (C-C motif chemokine ligand 5)
- CD8A (CD8 subunit alpha)
- CD8B (CD8 subunit beta)
- COTL1 (coactosin like F-actin binding protein 1)
- CRTAM (cytotoxic and regulatory T cell molecule)
- CST7 (cystatin F)
- CTSW (cathepsin W)
- DUSP2 (dual specificity phosphatase 2)
- GZMK (granzyme K)
- HCST (hematopoietic cell signal transducer)
- HLA-DPB1 (major histocompatibility complex, class II, DP beta 1)
- LYAR (Ly1 antibody reactive)
- MT2A (metallothionein 2A)
- NKG7 (natural killer cell granule protein 7)
- PTGER4 (prostaglandin E receptor 4)
- RGCC (regulator of cell cycle)
- SAT1 (spermidine/spermine N1-acetyltransferase 1)
- ZFP36L2 (ZFP36 like 2 zinc finger CCCH-type)

Subtypes: CD8aa(i); CD8aa(ii); CD8 TMEM
Papers: A cell atlas of Human thymic development defines T cell repertoire formation
